GO term: calmodulin-lysine N-methyltransferase activity
Species: Rattus norvegicus
Database: Gene Ontology annotations
Description: Catalysis of the reaction: S-adenosyl-L-methionine + calmodulin L-lysine = S-adenosyl-L-homocysteine + calmodulin N6-methyl-L-lysine.
Identifier: GO:0018025
Parent terms: is a protein-lysine N-methyltransferase activity
Aspect: molecular function
Evidence codes: IBA biological aspect of ancestor; IEA electronic annotation; ISO sequence orthology

Genes annotated directly (1):
- Camkmt (calmodulin-lysine N-methyltransferase): enables, IEA; IBA; ISO
